Organism: Homo sapiens
Source: Enrichr library GO Cellular Component 2026
Set type: genes annotated to a Gene Ontology cellular component
Resource: http://www.geneontology.org/

Genes (64):
ACTG2 ADAMTSL3 ADAMTSL4 ADAMTSL5 BGN COL16A1 COL18A1 COL6A1 COL6A2 COL6A3 COL8A1 COL8A2 CTPS1 CTPS2 DCN EFEMP1 EFEMP2 ELN EMILIN1 EMILIN2 FBLN1 FBLN2 FBLN5 FBN1 FBN2
FN1 HSPG2 LOX LOXL1 LOXL2 LOXL3 LOXL4 LTBP1 LTBP2 LTBP3 LTBP4 MFAP1 MFAP2 MFAP4 MFAP5 MYH1 MYH10 MYH11 MYH13 MYH14 MYH15 MYH2 MYH3 MYH4 MYH6
MYH7 MYH7B MYH8 MYH9 MYO18A MYO18B ODAM SNCA SSNA1 TGFBI THSD4 TNK2 VCAN VTN

Set: Supramolecular Fiber (GO:0099512)
